Fibroblast, Muscle
Mus musculus, CellMarker 2.0

Cell Ontology: CL:0000057
Papers: Reservoir of Fibroblasts Promotes Recovery From Limb Ischemia. Circulation 2020 (PMID 32820662) | Interstitial Cell Remodeling Promotes Aberrant Adipogenesis in Dystrophic Muscles. Cell reports 2020 (PMID 32375047) | Computational reconstruction of the signalling networks surrounding implanted biomaterials from single-cell transcriptomics. Nature biomedical engineering 2021 (PMID 34341534)
Tissue: Muscle
Condition: normal

Marker genes (20):
- Col1a2 (collagen, type I, alpha 2): experiment (PMID 32820662)
- Fmod (fibromodulin): experiment (PMID 32375047)
- Vim (vimentin): experiment (PMID 32820662)
- Col6a2 (collagen, type VI, alpha 2): experiment (PMID 32820662)
- Thy1 (thymus cell antigen 1, theta): experiment (PMID 32820662)
- Col4a1 (collagen, type IV, alpha 1): experiment (PMID 32820662)
- Fn1 (fibronectin 1): experiment (PMID 32820662)
- S100a4 (S100 calcium binding protein A4): experiment (PMID 32820662)
- Tnmd (tenomodulin): experiment (PMID 32375047)
- Osr1 (odd-skipped related transcription factor 1): experiment (PMID 34341534)
- Col6a1 (collagen, type VI, alpha 1): experiment (PMID 32820662)
- Tcf7l2 (transcription factor 7 like 2, T cell specific, HMG box): experiment (PMID 32820662)
- Postn (periostin, osteoblast specific factor): experiment (PMID 32820662, 34341534)
- Lamc1 (laminin, gamma 1): experiment (PMID 32820662)
- Cert1 (ceramide transporter 1): reported as Col4a3bp; experiment (PMID 32820662)
- Pdgfra (platelet derived growth factor receptor, alpha polypeptide): experiment (PMID 32820662, 34341534)
- Igfbp6 (insulin-like growth factor binding protein 6): experiment (PMID 32820662)
- Col4a2 (collagen, type IV, alpha 2): experiment (PMID 32820662)
- Col4a4 (collagen, type IV, alpha 4): experiment (PMID 32820662)
- Col1a1 (collagen, type I, alpha 1): experiment (PMID 32820662, 34341534)
